# oxanine DNA N-glycosylase activity

Organism: Candida parapsilosis CDC317
Source: Gene Ontology annotations
Aspect: molecular function
Evidence codes: IEA electronic annotation

DNA N-glycosylase activity acting on deaminated guanine where the resulting base (oxanine) is generated by NO- or HNO2-induced nitrosative deamination.

Genes annotated directly (1):
- CPAR2_206120 (uncharacterized protein): enables, IEA

Identifier: GO:0097509
Parent terms: is a deaminated base DNA N-glycosylase activity
